# ELK1 (ETS transcription factor ELK1) (part 1 of 2)

Organism: Homo sapiens
Source: TFLink, small- and large-scale evidence

Targets (6519):
A1BG, AAAS, AADAT, AAGAB, AAK1, AAMDC, AAMP, AANAT, AAR2, AARS2, AARSD1, AATF, ABCA3, ABCA5, ABCB10, ABCB7, ABCB8, ABCB9, ABCC10, ABCC4, ABCD1, ABCD3, ABCD4, ABCF1, ABCG1,
ABHD11, ABHD13, ABHD14B, ABHD16A, ABHD17A, ABHD18, ABHD3, ABI1, ABI2, ABITRAM, ABLIM3, ABRAXAS2, ABT1, ACAA1, ACACA, ACAD10, ACAD11, ACAD9, ACADM, ACADSB, ACAP2, ACAP3, ACBD3, ACBD5, ACIN1,
ACLY, ACO2, ACOT13, ACOT8, ACOX1, ACOX3, ACP2, ACSF3, ACSS2, ACTA1, ACTA2, ACTB, ACTG1, ACTG2, ACTMAP, ACTN4, ACTR10, ACTR1B, ACTR2, ACTR3, ACTR3C, ACTR5, ACTR6, ACVR1, ACVR1B,
ACVR2A, ACY1, ACYP1, ACYP2, ADA, ADAM10, ADAM17, ADAM9, ADAMTS14, ADAMTSL5, ADAP1, ADAP2, ADAR, ADARB1, ADAT1, ADAT2, ADAT3, ADCK1, ADCK5, ADCY5, ADCYAP1, ADD1, ADGRB3, ADGRE2, ADGRE3,
ADGRG3, ADGRG6, ADGRL3, ADGRL4, ADGRV1, ADH5, ADHFE1, ADIPOR2, ADNP, ADO, ADPGK, ADPRHL1, ADPRM, ADPRS, ADRA1A, ADRM1, ADSL, ADSS1, ADSS2, AEN, AFF4, AFG1L, AFG2B, AFG3L2, AFMID,
AFTPH, AGA, AGBL5, AGFG2, AGGF1, AGL, AGO1, AGO3, AGO4, AGPAT1, AGPAT3, AGRN, AGTPBP1, AHCTF1, AHCYL1, AHCYL2, AHI1, AHSA1, AHSA2P, AIFM2, AIG1, AIM2, AIP, AIRIM, AJUBA,
AK2, AK3, AK6, AK9, AKAP1, AKAP10, AKAP11, AKAP12, AKAP17A, AKAP8, AKIRIN1, AKIRIN2, AKR1A1, AKR1D1, AKT1S1, AKT2, ALAD, ALAS1, ALDH16A1, ALDOA, ALG10, ALG10B, ALG13, ALG14, ALG2,
ALG3, ALG6, ALG8, ALKBH1, ALKBH2, ALKBH3, ALKBH4, ALKBH5, ALKBH6, ALKBH7, ALKBH8, ALMS1, ALOXE3, ALPK1, ALX4, ALYREF, AMD1, AMDHD1, AMIGO1, AMMECR1, AMN1, AMPD3, ANAPC11, ANAPC15, ANAPC16,
ANAPC2, ANAPC4, ANAPC5, ANG, ANGPTL6, ANKAR, ANKFY1, ANKHD1, ANKHD1-EIF4EBP3, ANKIB1, ANKMY1, ANKMY2, ANKRA2, ANKRD11, ANKRD12, ANKRD13B, ANKRD13C, ANKRD13C-DT, ANKRD13D, ANKRD16, ANKRD17, ANKRD18A, ANKRD2, ANKRD23, ANKRD24,
ANKRD31, ANKRD33B, ANKRD34A, ANKRD37, ANKRD39, ANKRD40, ANKRD42, ANKRD44, ANKRD45, ANKRD46, ANKRD49, ANKRD54, ANKS1A, ANKS3, ANKS6, ANKZF1, ANLN, ANO7, ANTKMT, ANTXRL, ANXA11, ANXA2R, ANXA4, AOPEP, AP1AR,
AP1B1, AP1M1, AP1S2, AP2A1, AP2A2, AP2B1, AP2M1, AP2S1, AP3B1, AP3B2, AP3D1, AP3M2, AP3S1, AP3S2, AP4B1, AP4E1, AP4M1, AP5B1, AP5M1, AP5S1, AP5Z1, APAF1, APBA3, APBB1, APBB3,
APC, APEH, APEX2, APH1A, API5, APIP, APLF, APLP2, APMAP, APOLD1, APOM, APOO, APPBP2, APPL2, APRT, APTX, AQR, ARAF, ARAP1, ARB2A, ARC, ARCN1, AREL1, ARF1, ARF3,
ARF4, ARFGAP1, ARFGEF2, ARFIP1, ARFIP2, ARFRP1, ARG2, ARHGAP1, ARHGAP11A, ARHGAP19, ARHGAP22, ARHGAP25, ARHGAP4, ARHGAP40, ARHGAP42, ARHGAP44, ARHGDIA, ARHGDIB, ARHGEF1, ARHGEF11, ARHGEF12, ARHGEF18, ARHGEF3, ARHGEF37, ARHGEF39,
ARHGEF6, ARHGEF7, ARID1A, ARID1B, ARID2, ARID3B, ARID4A, ARIH1, ARIH2, ARK2C, ARK2N, ARL1, ARL14EP, ARL15, ARL16, ARL2, ARL2-SNX15, ARL2BP, ARL4A, ARL5B, ARL6, ARL6IP1, ARL8B, ARMC1, ARMC10,
ARMC5, ARMC7, ARMCX5, ARMH1, ARMH3, ARMH4, ARPC1A, ARPC2, ARPC3, ARPC4, ARPC4-TTLL3, ARPC5, ARPC5L, ARPP19, ARRB1, ARRDC2, ARRDC3, ARRDC4, ARSD, ARV1, ARVCF, ASB1, ASB6, ASB7, ASB8,
ASCC2, ASCC3, ASF1A, ASF1B, ASH1L, ASIC4, ASPH, ASPM, ASPSCR1, ASTE1, ASXL1, ASXL2, ATAD1, ATAD2, ATAD2B, ATAD3A, ATAD3B, ATAT1, ATF1, ATF4, ATF6B, ATF7, ATF7-NPFF, ATF7IP2, ATG101,
ATG12, ATG13, ATG16L1, ATG16L2, ATG3, ATG4A, ATG4C, ATG5, ATG7, ATG9A, ATIC, ATM, ATMIN, ATN1, ATOSA, ATP11A, ATP13A1, ATP13A2, ATP13A3, ATP13A4, ATP1B1, ATP2B1, ATP2C1, ATP5F1A, ATP5F1C,
ATP5F1D, ATP5F1E, ATP5MC1, ATP5ME, ATP5MG, ATP5MK, ATP5PD, ATP5PF, ATP6AP2, ATP6V0A1, ATP6V0A2, ATP6V0C, ATP6V0D1, ATP6V0E1, ATP6V1A, ATP6V1D, ATP6V1E1, ATP6V1E2, ATP6V1F, ATP6V1G2, ATP6V1G2-DDX39B, ATP6V1H, ATP7A, ATP8B1, ATPAF2,
ATPSCKMT, ATR, ATXN1L, ATXN2, ATXN2L, ATXN7L3, ATXN7L3B, AUNIP, AUP1, AURKA, AURKAIP1, AURKB, AURKC, AVEN, AVL9, AVPI1, AXDND1, AXIN1, AXIN2, AXL, AZI2, B3GALNT1, B3GALNT2, B3GALT4, B3GALT6,
B3GAT3, B3GNT4, B4GALT2, B4GALT7, B4GAT1, B9D1, BABAM1, BABAM2, BACE1, BAD, BAG1, BAG3, BAG4, BAG5, BAG6, BAHCC1, BAIAP3, BAK1, BANF1, BANP, BAP18, BARHL1, BATF2, BAX, BAZ1B,
BAZ2A, BBIP1, BBLN, BBS1, BBS10, BBS12, BBS4, BCAP29, BCAP31, BCAS2, BCAS3, BCAS4, BCAT2, BCCIP, BCDIN3D, BCKDHA, BCL10, BCL2L1, BCL2L12, BCL2L13, BCL7B, BCLAF1, BDNF, BDP1, BECN1,
BEND3, BEND6, BEST1, BET1, BET1L, BFAR, BFSP1, BHLHE40, BICD2, BICDL1, BICRA, BICRAL, BIN1, BIN3, BIRC2, BIRC5, BIRC6, BIVM, BIVM-ERCC5, BKGD, BLM, BLOC1S1, BLOC1S2, BLOC1S3, BLOC1S4,
BLOC1S5, BLOC1S5-TXNDC5, BLOC1S6, BLTP2, BLZF1, BMAL1, BMF, BMP2, BMP2K, BMP8B, BMPR1A, BMPR1B, BMS1, BNIP1, BNIP3L, BOD1, BOD1L1, BOLA1, BOLA3, BOP1, BORA, BORCS5, BORCS8, BPGM, BPTF,
BRAP, BRCA1, BRCA2, BRCC3, BRD2, BRD3, BRD3OS, BRD4, BRD9, BRF2, BRI3, BRI3BP, BRIP1, BRIX1, BRME1, BRMS1, BRPF1, BRSK1, BRWD1, BSCL2, BTAF1, BTBD1, BTBD10, BTBD19, BTBD7,
BTBD8, BTBD9, BTF3, BTG1, BTG2, BTK, BTN2A2, BUB3, BUD13, BUD31, BYSL, BZW1, BZW2, C10orf143, C11orf21, C11orf24, C11orf65, C11orf68, C11orf91, C11orf98, C12orf57, C12orf60, C12orf76, C14orf119, C14orf93,
C15orf40, C16orf46, C16orf86, C17orf100, C17orf58, C17orf75, C18orf21, C18orf32, C19orf12, C19orf25, C19orf38, C19orf44, C19orf47, C19orf48P, C19orf53, C19orf73, C1D, C1GALT1C1, C1orf122, C1orf159, C1orf174, C1orf21, C1orf210, C1orf216, C1orf232,
C1orf50, C1orf52, C1orf74, C1QBP, C1QTNF6, C21orf58, C21orf91, C22orf23, C22orf46P, C2CD2L, C2CD3, C2CD5, C2orf15, C2orf42, C2orf68, C2orf76, C2orf92, C3AR1, C3orf38, C3orf86P, C4orf33, C4orf46, C5orf22, C5orf34, C5orf63,
C6, C6orf120, C6orf47, C6orf52, C6orf62, C6orf89, C8G, C8orf33, C8orf44, C8orf76, C8orf82, C9orf40, C9orf43, C9orf72, C9orf78, CA13, CA8, CA9, CAAP1, CAB39, CAB39L, CABIN1, CABLES2, CABP1, CACNA1F,
CACNA1S, CACNA2D2, CACTIN, CACYBP, CADPS, CAGE1, CALB1, CALCOCO1, CALM1, CALM2, CALM3, CALR3, CALU, CAMKK2, CAMKMT, CAMLG, CAMSAP2, CAMTA1, CAND1, CANT1, CANX, CAP1, CAP2, CAPG, CAPN10,
CAPN13, CAPN14, CAPN15, CAPN2, CAPN5, CAPN8, CAPRIN1, CAPRIN2, CAPS2, CAPZA1, CAPZA2, CAPZB, CARD14, CARD8, CARS1, CARS2, CASKIN2, CASP9, CATSPERD, CATSPERE, CATSPERG, CBFA2T3, CBL, CBLB, CBLL1,
CBR1, CBR4, CBX1, CBX2, CBX4, CBX6, CBX7, CBX8, CC2D1A, CC2D1B, CC2D2B, CCAR2, CCDC102B, CCDC106, CCDC107, CCDC116, CCDC117, CCDC124, CCDC125, CCDC134, CCDC137, CCDC14, CCDC142, CCDC146, CCDC148,
CCDC150, CCDC157, CCDC163, CCDC171, CCDC174, CCDC18, CCDC22, CCDC24, CCDC25, CCDC28A, CCDC28A-AS1, CCDC30, CCDC38, CCDC40, CCDC47, CCDC51, CCDC57, CCDC59, CCDC6, CCDC61, CCDC7, CCDC71, CCDC71L, CCDC77, CCDC78,
CCDC82, CCDC85B, CCDC85C, CCDC86, CCDC88A, CCDC88C, CCDC9, CCDC90B, CCDC91, CCDC97, CCL27, CCM2, CCN5, CCNB1, CCND1, CCND3, CCNDBP1, CCNE1, CCNE2, CCNH, CCNI, CCNJ, CCNL1, CCNL2, CCNP,
CCNT1, CCNT2, CCNYL1, CCP110, CCPG1, CCRL2, CCSER2, CCT2, CCT3, CCT4, CCT5, CCT6B, CCT7, CCT8, CCZ1B, CD164, CD22, CD2AP, CD2BP2, CD37, CD46, CD48, CD68, CDC123, CDC16,
CDC20, CDC25B, CDC26, CDC27, CDC34, CDC37, CDC37L1, CDC40, CDC42, CDC42EP4, CDC42SE1, CDC45, CDC50A, CDC5L, CDC73, CDCA3, CDCA5, CDCA8, CDH2, CDH23, CDK1, CDK11A, CDK11B, CDK12, CDK13,
CDK17, CDK20, CDK2AP2, CDK5, CDK5RAP1, CDK5RAP2, CDK5RAP3, CDK7, CDK9, CDKAL1, CDKL3, CDKN1B, CDKN1C, CDKN2A, CDKN2AIP, CDKN2C, CDKN2D, CDKN3, CDT1, CDYL, CEACAM21, CEBPA, CEBPB, CEBPZ, CELF1,
CELF6, CELSR3, CEMIP, CENPA, CENPB, CENPE, CENPH, CENPL, CENPO, CENPP, CENPQ, CENPT, CENPU, CEP104, CEP112, CEP120, CEP128, CEP131, CEP135, CEP15, CEP164, CEP170, CEP19, CEP20, CEP290,
CEP295, CEP350, CEP44, CEP55, CEP57, CEP63, CEP76, CEP83, CEP85, CEP89, CEP95, CEP97, CEPT1, CERS5, CES2, CFAP107, CFAP20, CFAP206, CFAP210, CFAP251, CFAP263, CFAP298, CFAP298-TCP10L, CFAP36, CFAP410,
CFAP418, CFAP53, CFAP57, CFAP58, CFAP61, CFAP68, CFAP70, CFAP96, CFAP97, CFAP97D1, CFAP99, CFDP1, CFL1, CFLAR, CGGBP1, CHAF1A, CHAMP1, CHCHD2, CHCHD3, CHCHD4, CHCHD5, CHCHD6, CHCT1, CHD1, CHD1L,
CHD2, CHD7, CHD8, CHD9, CHEK1, CHERP, CHFR, CHIC2, CHKA, CHKB, CHKB-CPT1B, CHLSN, CHML, CHMP1A, CHMP1B, CHMP2A, CHMP3, CHMP4B, CHMP5, CHMP6, CHMP7, CHN1, CHORDC1, CHP1, CHPF,
CHPF2, CHRAC1, CHRNB1, CHST10, CHST15, CHST2, CHTF8, CHUK, CHURC1, CHURC1-FNTB, CIAO1, CIAO2A, CIAO2B, CIAPIN1, CIART, CIB1, CIB2, CIC, CIMIP5, CINP, CIP2A, CIPC, CIRBP, CIRSR, CISD1,
CISD2, CISD3, CISH, CITED2, CKAP5, CKLF, CKLF-CMTM1, CKS1B, CKS2, CLASP1, CLASRP, CLBA1, CLCC1, CLCN2, CLCN3, CLCN6, CLDN6, CLDN7, CLDND2, CLEC16A, CLHC1, CLINT1, CLK2, CLK3, CLN3,
CLN5, CLNS1A, CLP1, CLPB, CLPP, CLPTM1, CLPTM1L, CLPX, CLSTN1, CLTA, CLTB, CLTC, CLTCL1, CMC1, CMIP, CMPK2, CMTR1, CMTR2, CNBD2, CNBP, CNDP2, CNGA1, CNIH1, CNIH3, CNIH4,
CNKSR1, CNN2, CNNM2, CNOT1, CNOT10, CNOT2, CNOT3, CNOT6, CNOT7, CNOT9, CNST, CNTN2, CNTRL, CNTROB, COA1, COA4, COA5, COA6, COA8, COASY, COG1, COG2, COG3, COG4, COG6,
COG7, COG8, COIL, COL4A2, COL5A1, COL7A1, COLGALT1, COMMD1, COMMD10, COMMD2, COMMD3, COMMD3-BMI1, COMMD5, COMMD8, COMT, COMTD1, COP1, COPA, COPB2, COPE, COPG1, COPG2, COPS2, COPS3, COPS4,
COPS5, COPS6, COPS7A, COPS7B, COPS8, COPS9, COQ10A, COQ10B, COQ3, COQ4, COQ6, COQ7, COQ8A, COQ8B, COQ9, CORO1A, CORO1B, CORO1C, CORO2B, CORO7, COTL1, COX10, COX11, COX14, COX15,
COX16, COX17, COX19, COX20, COX4I1, COX5A, COX5B, COX6A1, COX6B1, COX7A2, COX7B, COX7C, COX8A, COXFA4, CP, CPAP, CPEB2, CPEB3, CPEB4, CPLANE2, CPNE1, CPNE2, CPQ, CPSF1, CPSF2,
CPSF3, CPSF4, CPSF6, CPSF7, CPT2, CPTP, CPXM2, CRADD, CRAMP1, CRAT, CRBN, CRCP, CREB1, CREB3, CREB3L2, CREB3L4, CREBL2, CREBRF, CREBZF, CRELD1, CREM, CRIP2, CRIPAK, CRIPT, CRK,
CRKL, CRLF3, CRNKL1, CRTC1, CRTC2, CRY2, CRYBG2, CS, CSAD, CSE1L, CSGALNACT2, CSK, CSKMT, CSMD3, CSNK1A1, CSNK1D, CSNK1E, CSNK1G1, CSNK1G2, CSNK1G3, CSNK2A1, CSNK2B, CSPP1, CSRNP2, CST3,
CSTF1, CSTF2, CSTF2T, CSTF3, CSTPP1, CTBP1, CTC1, CTCF, CTDNEP1, CTDP1, CTDSP1, CTDSP2, CTDSPL2, CTIF, CTNNBIP1, CTNNBL1, CTNND1, CTNND2, CTNS, CTR9, CTSC, CTTN, CTTNBP2NL, CTU1, CTU2,
CUL2, CUL3, CUL4A, CUL4B, CUL7, CUL9, CUTA, CUTC, CWC15, CWC22, CWC25, CWF19L2, CXADR, CXCL16, CXorf38, CXXC1, CXXC4, CYB561, CYB561A3, CYB561D1, CYB561D2, CYB5D1, CYB5D2, CYB5R4, CYBA,
CYBC1, CYC1, CYP1A1, CYP20A1, CYP2E1, CYP4F11, CYP4V2, CYREN, CYRIB, CYSRT1, CYSTM1, CYTH2, CZIB, DAB1, DAB2, DACT3, DAD1, DAGLA, DAGLB, DALRD3, DAP, DAP3, DAPK2, DAPK3, DARS2,
DAXX, DAZAP1, DAZAP2, DBF4, DBI, DBNDD2, DBNL, DBP, DBR1, DCAF1, DCAF11, DCAF13, DCAF15, DCAF16, DCAF5, DCAF7, DCAF8, DCAKD, DCBLD2, DCDC2, DCK, DCLRE1B, DCLRE1C, DCP1A, DCP1B,
DCP2, DCPH1, DCTD, DCTN2, DCTN3, DCTN4, DCTN5, DCTN6, DCTPP1, DCUN1D2, DCUN1D3, DCUN1D5, DDA1, DDB2, DDHD1, DDIAS, DDIT3, DDIT4, DDOST, DDR1, DDX11, DDX18, DDX19A, DDX19B, DDX21,
DDX23, DDX24, DDX27, DDX28, DDX39A, DDX39B, DDX41, DDX42, DDX46, DDX47, DDX49, DDX5, DDX50, DDX51, DDX55, DDX56, DDX59, DDX6, DDX60L, DECR1, DEDD, DEK, DELE1, DEMA1, DENND1A,
DENND4A, DENND4C, DENND6B, DENR, DEPDC1B, DEPDC4, DEPDC5, DERL1, DERL2, DERPC, DESI1, DESI2, DET1, DEXI, DFFA, DFFB, DGAT1, DGCR8, DGKA, DGKE, DGLUCY, DGUOK, DHDDS, DHFR, DHFR2,
DHODH, DHPS, DHRS1, DHRS12, DHRS13, DHRS3, DHRS7B, DHRSX, DHTKD1, DHX15, DHX16, DHX29, DHX30, DHX33, DHX34, DHX36, DHX37, DHX38, DHX40, DHX57, DHX8, DIABLO, DIAPH1, DIAPH3, DIDO1,
DIO1, DIP2A, DIP2B, DIP2C, DIPK2A, DIS3, DIXDC1, DLGAP3, DLGAP5, DLL1, DLST, DLX4, DMAC2, DMAC2L, DMAP1, DMRT3, DMTF1, DMWD, DNAAF11, DNAAF19, DNAAF2, DNAAF4, DNAAF5, DNAAF8, DNAH2,
DNAH7, DNAI1, DNAI4, DNAI7, DNAJA1, DNAJA3, DNAJB12, DNAJB14, DNAJB4, DNAJB5, DNAJB9, DNAJC1, DNAJC11, DNAJC14, DNAJC16, DNAJC17, DNAJC18, DNAJC2, DNAJC24, DNAJC25, DNAJC25-GNG10, DNAJC27, DNAJC5, DNAJC7, DNASE1,
DNHD1, DNLZ, DNM1, DNM1L, DNM2, DNMT1, DNTTIP1, DNTTIP2, DOCK4, DOCK7, DOCK8, DOLPP1, DORIP1, DPAGT1, DPCD, DPF2, DPH2, DPH3, DPH6, DPH7, DPM1, DPM2, DPM3, DPP3, DPP8,
DPP9, DPY19L1, DPY19L3, DPY19L4, DR1, DRAM2, DRC3, DRC4, DRC9, DRG1, DRG2, DROSHA, DSCC1, DST, DTD1, DTWD1, DTWD2, DTX3L, DTYMK, DUS1L, DUSP12, DUSP18, DUSP2, DUSP5, DUSP6,
DVL1, DVL2, DVL3, DXO, DYNC1I2, DYNC1LI2, DYNC2H1, DYNC2I1, DYNC2I2, DYNC2LI1, DYNLL1, DYNLRB1, DYNLRB2, DYNLT2, DYNLT2B, DYNLT4, DYRK1A, DYRK1B, DYRK3, DYRK4, DZIP3, E2F3, E2F4, E2F5, E2F6,
E2F7, E2F8, E4F1, EAF1, EAF2, EAPP, EARS2, EBNA1BP2, ECD, ECE2, ECH1, ECI1, ECT2, EDC3, EDC4, EDEM1, EDEM2, EDEM3, EDF1, EDN1, EDRF1, EEA1, EED, EEF1A1, EEF1AKMT2,
EEF1AKMT4, EEF1AKMT4-ECE2, EEF1B2, EEF2, EEF2K, EEFSEC, EEIG2, EFCAB10, EFCAB11, EFCAB14, EFCAB6, EFCAB7, EFHB, EFHC1, EFL1, EFNA3, EFR3A, EFTUD2, EGFL7, EGLN2, EGR1, EGR2, EGR3, EGR4, EHBP1L1,
EHD1, EHD2, EHD3, EHD4, EHHADH, EHMT1, EID1, EID2B, EIF1, EIF1AD, EIF1B, EIF2A, EIF2AK1, EIF2AK3, EIF2B1, EIF2B2, EIF2B4, EIF2D, EIF2S1, EIF2S2, EIF2S3, EIF3A, EIF3D, EIF3F, EIF3G,
EIF3H, EIF3I, EIF3J, EIF3K, EIF3L, EIF3M, EIF4A1, EIF4A2, EIF4A3, EIF4B, EIF4E2, EIF4EBP2, EIF4ENIF1, EIF4H, EIF5A2, EIF5B, EIF6, EIPR1, ELAC1, ELAC2, ELAVL1, ELF3, ELK1, ELK4, ELL,
ELL2, ELL3, ELMOD2, ELMOD3, ELOC, ELOF1, ELOVL6, ELP1, ELP2, ELP5, ELP6, EMC1, EMC2, EMC3, EMC4, EMC6, EMC7, EMC8, EMC9, EME1, EME2, EMG1, EML4, EMP2, ENDOD1,
ENDOG, ENDOV, ENO3, ENO4, ENOPH1, ENPP3, ENTPD2, ENTPD7, ENTR1, ENY2, EOLA1, EOLA2, EP300, EP400, EP400P1, EPB41, EPB41L4B, EPB41L5, EPC1, EPHA6, EPHB4, EPHB6, EPM2AIP1, EPN1, EPN3,
EPPK1, EPS15L1, EPS8, ERAP1, ERBB2, ERBIN, ERCC1, ERCC3, ERCC5, ERCC6L2, ERG28, ERGIC2, ERGIC3, ERH, ERI1, ERI2, ERICH6, ERLEC1, ERLIN1, ERLIN2, ERLN, ERMARD, ERMP1, ERN1, ERP29,
ERP44, ERV3-1, ERVK3-1, ERVV-1, ESCO1, ESR2, ESRP1, ESRP2, ESRRA, ESS2, ESYT1, ESYT3, ETAA1, ETF1, ETFA, ETFB, ETFBKMT, ETFDH, ETFRF1, ETS1, ETS2, ETV3, ETV6, EVI2B, EXD1,
EXD2, EXD3, EXO1, EXOC1, EXOC2, EXOC3, EXOC3L1, EXOC4, EXOC5, EXOC7, EXOC8, EXOSC3, EXOSC4, EXOSC5, EXOSC6, EXOSC9, EXT1, EXTL2, EYA3, EZH1, EZH2, F2, F8, FA2H, FAAH,
FAAP20, FAAP24, FADD, FADS1, FADS2, FAF1, FAF2, FAHD1, FAM110A, FAM111A, FAM114A2, FAM117A, FAM120B, FAM133B, FAM13A, FAM149B1, FAM161B, FAM162A, FAM168A, FAM168B, FAM171B, FAM174A, FAM174C, FAM177A1, FAM181B,
FAM187A, FAM199X, FAM204A, FAM216A, FAM219A, FAM220A, FAM222A, FAM227B, FAM228B, FAM234A, FAM241B, FAM24B, FAM32A, FAM3A, FAM3C, FAM50B, FAM76A, FAM76B, FAM78A, FAM81A, FAM89B, FAM8A1, FAM91A1, FANCB, FANCC,
FANCD2, FANCG, FANCI, FANCL, FANCM, FAR1, FARSA, FASN, FASTK, FASTKD1, FASTKD3, FASTKD4, FASTKD5, FAT1, FAT4, FAXDC2, FBF1, FBH1, FBL, FBRS, FBXL12, FBXL13, FBXL14, FBXL16, FBXL17,
FBXL18, FBXL19, FBXL3, FBXL5, FBXL6, FBXL8, FBXL9P, FBXO11, FBXO15, FBXO22, FBXO25, FBXO28, FBXO31, FBXO33, FBXO34, FBXO36, FBXO38, FBXO4, FBXO45, FBXO46, FBXO48, FBXO5, FBXO8, FBXO9, FBXW11,
FBXW2, FBXW4, FBXW5, FBXW7, FBXW8, FBXW9, FCF1, FCGRT, FCHO1, FCHSD2, FCSK, FDPS, FDX2, FDXACB1, FDXR, FEM1A, FEM1B, FEN1, FERMT3, FERRY3, FEZ1, FEZF1, FGFR1OP2, FGGY, FHAD1,
FHDC1, FHIP1B, FHL2, FHL3, FIBCD1, FIBP, FICD, FIG4, FIRRM, FIS1, FITM2, FKBP10, FKBP14, FKBP15, FKBP1A, FKBP2, FKBP3, FKBP8, FKBPL, FLAD1, FLCN, FLOT1, FLOT2, FLT3LG, FLVCR1,
FLYWCH1, FLYWCH2, FMC1, FMO4, FMO5, FMR1, FN3K, FNBP4, FNDC3A, FNDC3B, FNDC8, FNIP1, FNTA, FOLR3, FOS, FOSB, FOSL1, FOSL2, FOXA1, FOXA3, FOXF1, FOXF2, FOXH1, FOXK2, FOXL2NB,
FOXN2, FOXO3, FOXO6, FOXP4, FOXRED1, FPGS, FPGT, FRA10AC1, FRAT1, FRG1, FRMD8, FRRS1, FRS2, FRS3, FSAF1, FSCN1, FSIP1, FSTL3, FTH1, FTL, FTSJ1, FTSJ3, FUBP1, FUBP3, FUCA1,
FUCA2, FUNDC2, FUS, FUT4, FUZ, FXR2, FYCO1, FYRD1, FYTTD1, FZD1, FZD2, FZD3, FZD5, FZD8, FZR1, G2E3, G3BP2, G6PC3, G6PD, GAB2, GABARAPL2, GABPA, GABPB1, GABPB2, GAD2,
GADD45B, GADD45G, GADD45GIP1, GAK, GALC, GALE, GALK2, GALNS, GALNT10, GALNT13, GALNT4, GALT, GAN, GANAB, GANC, GAPDH, GAPVD1, GAR1, GAREM2, GARRE1, GARS1, GART, GAS2, GATAD1, GATAD2A,
GATC, GATM, GBA1, GBA2, GBF1, GCC2, GCDH, GCFC2, GCN1, GCSH, GDAP2, GDE1, GDF15, GDF9, GDI2, GDPD4, GDPGP1, GEMIN5, GEMIN6, GEMIN7, GEMIN8, GEN1, GET3, GET4, GFER,
GFM1, GFM2, GFOD2, GFPT1, GFUS, GGA1, GGT7, GHDC, GHITM, GID4, GID8, GIN1, GINM1, GINS3, GIPC1, GIPC2, GIT1, GIT2, GLA, GLB1L, GLCE, GLE1, GLI4, GLIPR2, GLIS2,
GLMP, GLRA1, GLRX3, GLRX5, GLT8D1, GLTP, GLUD1, GLYR1, GMCL1, GMEB1, GMEB2, GMFB, GMIP, GMNN, GMPPA, GMPPB, GMPR2, GMPS, GNA12, GNA13, GNAI2, GNAI3, GNAQ, GNAZ, GNB1,
GNB1L, GNB2, GNB4, GNB5, GNG3, GNG4, GNL1, GNL2, GNL3L, GNPAT, GNPDA1, GNPTG, GOLGA1, GOLGA2, GOLGA3, GOLGA5, GOLGA7, GOLGB1, GOLM2, GOLPH3, GOLPH3L, GOLT1B, GON4L, GON7, GOPC,
GORAB, GOSR2, GP1BB, GPAA1, GPALPP1, GPANK1, GPATCH11, GPATCH2, GPATCH2L, GPATCH3, GPATCH4, GPATCH8, GPBP1L1, GPCPD1, GPI, GPN2, GPN3, GPR107, GPR108, GPR137, GPR155, GPR158, GPR21, GPR62, GPRIN1,
GPS2, GPSM3, GPT2, GPX1, GRAMD1A, GRAMD4, GRB2, GRHL1, GRHL2, GRHL3, GRIP1, GRK4, GRK6, GRM7, GRN, GRPEL2, GRSF1, GRWD1, GSE1, GSK3A, GSKIP, GSPT1, GSPT2, GSS, GSTCD,
GSTO2, GSTZ1, GTF2A1, GTF2A2, GTF2E1, GTF2H1, GTF2H2C, GTF2H3, GTF2H4, GTF3A, GTF3C1, GTF3C2, GTF3C3, GTF3C4, GTF3C5, GTF3C6, GTPBP2, GTPBP3, GTPBP4, GTPBP6, GTPBP8, GTSE1, GTSF1, GUF1, GUK1,
GVQW3, GXYLT1, GYPB, GYPE, GYS1, GZF1, H1-4, H2AC11, H2AC12, H2AC20, H2AC21, H2AC25, H2AC6, H2AX, H2BC11, H2BC15, H2BC18, H2BC21, H2BC26, H2BC5, H3-3A, H3C1, H4C1, H6PD, HACD2,
HACE1, HACL1, HADHA, HAGHL, HAL, HAPSTR1, HARBI1, HARS1, HARS2, HASPIN, HAT1, HAUS3, HAUS6, HAUS8, HAVCR2, HAX1, HBQ1, HCCS, HCFC1, HCFC1R1, HDAC1, HDAC3, HDAC4, HDDC3, HDGF,
HDGFL2, HDHD2, HEATR1, HEATR5B, HEATR6, HEBP2, HECA, HECTD1, HELB, HELQ, HEMK1, HEMK2, HEPH, HERC1, HERC3, HERC4, HERPUD1, HERPUD2, HES1, HES4, HES6, HEXA, HEXIM1, HGH1, HGS,
HIC1, HIF1A, HIF1AN, HIGD2A, HIGD2B, HIKESHI, HINT3, HIP1, HIPK1, HIRA, HIRIP3, HJV, HLCS, HLF, HLTF, HM13, HMBOX1, HMBS, HMG20A, HMGB1, HMGCR, HMGN4, HMGXB3, HMMR, HMOX2,
HMX3, HNRNPA0, HNRNPA3, HNRNPAB, HNRNPC, HNRNPD, HNRNPDL, HNRNPF, HNRNPH2, HNRNPLL, HNRNPR, HNRNPU, HNRNPUL1, HNRNPUL2, HNRNPUL2-BSCL2, HOMER1, HOMER2, HOMEZ, HOOK2, HOXA10, HOXA5, HOXC11, HOXC9, HP1BP3, HPCAL1,
HPS1, HPS5, HPS6, HRAS, HRH1, HRH2, HROB, HS1BP3, HSBP1, HSCB, HSD11B1L, HSD17B4, HSF1, HSF2BP, HSP90AA1, HSP90AB1, HSP90B1, HSPA14, HSPA1A, HSPA1B, HSPA1L, HSPA4, HSPA5, HSPA9, HSPB1,
HSPB6, HSPBAP1, HSPBP1, HSPD1, HSPE1, HSPE1-MOB4, HSPH1, HTD2, HTR1A, HTR5A, HTRA2, HUS1, HUWE1, HYCC2, HYOU1, HYPK, IBA57, ICAM1, ICAM5, ICE2, ICMT, IDH2, IDH3A, IDH3B, IDH3G,
IDI1, IDNK, IER2, IER3, IFI16, IFI27L1, IFNGR1, IFRD2, IFT140, IFT20, IFT22, IFT38, IFT52, IFT56, IFT70A, IFT70B, IFT74, IFT80, IFT81, IFT88, IFTAP, IGBP1, IGF1R, IGF2BP1, IGF2BP2,
IGF2R, IGHMBP2, IGLV1-47, IGLV3-21, IK, IKBIP, IKBKB, IKBKG, IKZF2, IKZF4, IKZF5, IL17RA, IL17RC, IL18RAP, IL1R1, IL1RAP, IL23A, IL24, IL4I1, IL5, IL5RA, ILF2, ILF3, ILK, IMMT,
IMP4, IMPA1, IMPACT, INAFM1, INAFM2, INCENP, INF2, ING1, ING4, ING5, INIP, INO80, INO80B, INO80B-WBP1, INO80C, INO80E, INPP5A, INPP5B, INPP5E, INPP5F, INPP5K, INPPL1, INSIG2, INTS1, INTS11,
INTS12, INTS13, INTS14, INTS15, INTS2, INTS3, INTS4, INTS5, INTS9, INVS, IP6K2, IPMK, IPO11, IPO13, IPO4, IPO8, IPO9, IPPK, IQANK1, IQCC, IQCH, IQCK, IQGAP1, IRAK1, IRAK4,
IRF1, IRF2, IRF2BP1, IRF2BP2, IRF2BPL, IRF3, IRF9, IRX3, ISCU, ISG15, ISG20L2, ISLR2, ISOC1, IST1, ISY1, ISYNA1, ITCH, ITFG1, ITFG2, ITGA7, ITGAV, ITGB1, ITGB1BP1, ITGB3BP, ITGB5,
ITGB8, ITK, ITPA, ITPKC, ITPR1, ITPRID2, ITPRIP, IVNS1ABP, IWS1, JAG1, JAGN1, JARID2, JKAMP, JMJD4, JMJD6, JMJD8, JOSD1, JOSD2, JRK, JRKL, JSRP1, JUN, JUNB, JUND, KANSL3,
KANTR, KAT14, KAT5, KAT6A, KAT7, KATNA1, KATNB1, KATNIP, KAZALD1, KBTBD2, KBTBD4, KBTBD6, KBTBD7, KCMF1, KCNAB3, KCNB1, KCNB2, KCND3, KCNH7, KCNK1, KCNK6, KCNMA1, KCNMB1, KCNN4, KCTD10,
KCTD15, KCTD16, KCTD2, KCTD20, KCTD21, KCTD5, KCTD7, KDF1, KDM1A, KDM1B, KDM2A, KDM3A, KDM3B, KDM4D, KDM5A, KDM5B, KDM5C, KDM7A, KDSR, KHDC4, KHDRBS1, KIAA0753, KIAA0825, KIAA1143, KIAA1191,
KIAA1671, KIAA1958, KICS2, KIF11, KIF14, KIF15, KIF18A, KIF18B, KIF1B, KIF20B, KIF22, KIF23, KIF26A, KIF2A, KIF2C, KIF3B, KIF4A, KIF5B, KIF6, KIF9, KIFC1, KIFC2, KIFC3, KIN, KLF10,
KLF11, KLF13, KLF16, KLHDC10, KLHDC2, KLHDC3, KLHDC4, KLHL17, KLHL18, KLHL20, KLHL21, KLHL22, KLHL23, KLHL27, KLHL28, KLHL32, KLHL42, KLHL9, KLRG1, KMO, KMT2A, KMT2B, KMT2D, KMT2E, KMT5A,
KMT5B, KNL1, KNOP1, KNSTRN, KNTC1, KPNA4, KPNA5, KPNB1, KPTN, KRABD2, KRABD3, KRABD4, KRAS, KRI1, KRIT1, KRR1, KRT10, KRT10-AS1, KRT18, KRT7, KRT8, KRT80, KRTCAP2, KSR2, KTI12,
KXD1, KYAT1, KYAT3, L3HYPDH, L3MBTL1, LACTB2, LAMP1, LAMTOR1, LAMTOR2, LAMTOR3, LAMTOR4, LAMTOR5, LAPTM4A, LARP1, LARP4B, LARP7, LARS1, LARS2, LAS1L, LASP1, LATS1, LATS2, LBX2, LCA5L, LCMT1,
LCMT2, LCN8, LCNL1, LCOR, LCORL, LCP1, LDAH, LDHA, LDLR, LDLRAP1, LEKR1, LEMD2, LEMD3, LENG1, LENG8, LEO1, LEPROTL1, LETM1, LETMD1, LGALS1, LHFPL5, LHX4, LIAT1, LIFR, LIG1,
LIG4, LIMA1, LIMK2, LIMS1, LIN28A, LIN37, LIN54, LIN7B, LIN7C, LIPH, LIPT1, LLGL1, LLGL2, LLPH, LMAN1L, LMAN2, LMBR1, LMBRD1, LMBRD2, LMF2, LMNB1, LMNB2, LMTK3, LNP1, LNPEP,
LOC102724159, LOC112694756, LOC441493, LOC730098, LONP1, LONP2, LPCAT4, LPIN2, LPXN, LRATD2, LRBA, LRCH4, LRFN2, LRFN4, LRFN5, LRIF1, LRIG2, LRP10, LRP11, LRP12, LRP2BP, LRP3, LRP6, LRR1, LRRC14,
LRRC20, LRRC24, LRRC27, LRRC28, LRRC40, LRRC41, LRRC45, LRRC46, LRRC47, LRRC49, LRRC56, LRRC58, LRRC59, LRRC61, LRRC71, LRRC8A, LRRCC1, LRRIQ3, LRSAM1, LRTOMT, LRWD1, LSG1, LSM1, LSM10, LSM14A,
LSM14B, LSM2, LSM4, LSM5, LSM7, LSM8, LSR, LTAP1, LTBP3, LTBR, LTN1, LTO1, LTV1, LUC7L, LUC7L2, LUC7L3, LXN, LY6E, LY6G5C, LY96, LYAR, LYL1, LYPD5, LYPLA1, LYPLA2,
LYPLAL1, LYRM1, LYRM2, LYRM4, LYRM7, LYSET, LYSMD1, LYSMD3, LYSMD4, LZIC, LZTFL1, LZTR1, M6PR, MACC1, MACO1, MACROD1, MAD2L1, MAD2L1BP, MADCAM1, MADD, MAEA, MAF1, MAFA, MAFB, MAFG,
MAGEA1, MAGEB16, MAGEB2, MAGEC1, MAGED1, MAGEF1, MAGOH, MAGOHB, MAIP1, MAK16, MAMDC4, MAML1, MAML2, MAML3, MAN1A1, MAN1A2, MAN1C1, MAN2A2, MAN2B2, MAN2C1, MANBAL, MANF, MAP1A, MAP1B, MAP1LC3B,
MAP1LC3B2, MAP1S, MAP2K1, MAP2K2, MAP2K3, MAP2K5, MAP2K7, MAP3K11, MAP3K13, MAP3K14, MAP3K3, MAP3K5, MAP3K7, MAP3K9, MAP4, MAP4K1, MAP4K2, MAP4K3, MAP7, MAPDA, MAPK1, MAPK13, MAPK14, MAPK1IP1L, MAPK3,
MAPK7, MAPK8IP3, MAPKAP1, MAPKAPK3, MAPKAPK5, MAPT, MARCHF2, MARCHF4, MARCHF5, MARCHF6, MARCHF7, MARF1, MARK2, MARK3, MARK4, MARS1, MARS2, MARVELD2, MASP2, MAST1, MAST2, MASTL, MAT2A, MATR3, MAU2,
MAX, MAZ, MBD1, MBD2, MBD3L1, MBD5, MBD6, MBLAC2, MBOAT1, MBOAT7, MBTD1, MBTPS1, MBTPS2, MCAT, MCL1, MCM3AP, MCM4, MCM5, MCM6, MCM7, MCM8, MCM9, MCMBP, MCOLN1, MCPH1,
MCRIP1, MCRIP2, MCRS1, MCTS1, MCUR1, MDGA2, MDH1, MDH1B, MDH2, MDM4, MDN1, MEA1, MEAF6, MECOM, MED1, MED10, MED11, MED13, MED14, MED15, MED17, MED18, MED19, MED20, MED22,
MED23, MED25, MED28, MED29, MED30, MED31, MED4, MED6, MED7, MED8, MEF2A, MEF2B, MEF2C, MEF2D, MEGF8, MEIS1, MEIS2, MELK, MEN1, MEPCE, MET, METAP2, METTL13, METTL14, METTL15,
METTL16, METTL17, METTL18, METTL21A, METTL23, METTL25, METTL25B, METTL26, METTL2A, METTL3, METTL5, METTL6, METTL9, MFAP1, MFAP3, MFAP3L, MFF, MFGE8, MFN1, MFN2, MFSD1, MFSD11, MGAT1, MGAT2, MGAT5,
MGLL, MGME1, MGMT, MGRN1, MGST2, MIA3, MIB1, MIB2, MICALL2, MICOS10, MICOS10-NBL1, MICU2, MIDEAS, MIEF1, MIEF2, MIEN1, MIER1, MIF4GD, MIIP, MIMS1, MINDY1, MINDY2, MINDY3, MINK1, MINPP1,
MIOS, MIPEP, MIS12, MIS18BP1, MISFA, MITD1, MIX23, MKKS, MKNK1, MKNK2, MKRN1, MKRN2, MKRN3, MLEC, MLF1, MLF2, MLH1, MLH3, MLLT1, MLLT6, MLX, MLYCD, MMACHC, MMADHC, MMP13,
MMP15, MMS22L, MMUT, MNT, MNX1, MOAP1, MOB1B, MOB3C, MOB4, MOCS3, MOGS, MOK, MON1B, MON2, MORC2, MORC3, MORF4L1, MORN1, MORN2, MOSMO, MOSPD2, MOSPD3, MPDU1, MPHOSPH6, MPLKIP,
MPND, MPP1, MPPE1, MPV17, MPV17L2, MPZL3, MR1, MRE11, MRFAP1, MRGBP, MRM2, MRM3, MROH1, MROH6, MROH8, MRPL1, MRPL10, MRPL12, MRPL13, MRPL15, MRPL16, MRPL17, MRPL18, MRPL20, MRPL21,
MRPL24, MRPL27, MRPL28, MRPL3, MRPL30, MRPL34, MRPL38, MRPL39, MRPL4, MRPL40, MRPL41, MRPL43, MRPL44, MRPL46, MRPL47, MRPL49, MRPL50, MRPL51, MRPL52, MRPL53, MRPL54, MRPL57, MRPL58, MRPL9, MRPS10,
MRPS11, MRPS12, MRPS14, MRPS15, MRPS16, MRPS18A, MRPS18B, MRPS18C, MRPS21, MRPS22, MRPS23, MRPS26, MRPS28, MRPS31, MRPS33, MRPS34, MRPS7, MRRF, MRTFA, MRTFB, MS4A4E, MSANTD2, MSRB1, MSRB3, MT-ND1,
MT-ND4, MT-ND6, MT1X, MTA2, MTBP, MTCH1, MTCH2, MTCL2, MTERF1, MTERF3, MTERF4, MTF1, MTF2, MTFR1L, MTFR2, MTG1, MTG2, MTHFD1, MTHFD2, MTHFD2L, MTHFR, MTHFS, MTHFSD, MTIF2, MTIF3,
MTMR10, MTMR12, MTMR14, MTMR2, MTMR4, MTMR8, MTMR9, MTNAP1, MTO1, MTOR, MTPN, MTR, MTRES1, MTREX, MTRF1L, MTTP, MTUS1, MTX1, MTX2, MUC1, MUC4, MUL1, MUS81, MVB12A, MVD,
MXD1, MXD3, MYADM, MYBBP1A, MYBL1, MYC, MYCBP2, MYCL, MYD88, MYG1, MYH9, MYL11, MYL12A, MYL12B, MYL5, MYL6, MYL6B, MYL9, MYLIP, MYLK, MYNN, MYO18A, MYO18B, MYO19, MYO1C,
MYO1D, MYO1E, MYO5A, MYO5B, MYO9B, MYPOP, MZB1, MZF1, MZT1, N4BP1, N4BP2, N4BP2L2, N4BP3, NAA10, NAA20, NAA35, NAA40, NAA50, NAA60, NAB2, NABP2, NACC1, NADK2, NAGK, NAIF1,
NAMPT, NANP, NAP1L4, NAPA, NAPEPLD, NAPG, NARF, NARS1, NASP, NAT14, NAT9, NAXD, NAXE, NBAS, NBEAL2, NBL1, NBN, NBPF1, NBPF11, NBPF12, NBR1, NCAPD2, NCAPG, NCAPG2, NCAPH2,
NCBP1, NCBP2, NCBP2AS2, NCBP3, NCDN, NCKAP5L, NCOA1, NCOA3, NCOA4, NCOA5, NCOA7, NCOR1, NCSTN, NDC1, NDE1, NDFIP2, NDOR1, NDST2, NDUFA10, NDUFA12, NDUFA13, NDUFA2, NDUFA7, NDUFAB1, NDUFAF1
